Organism: Homo sapiens
Source: DrugCentral

Targets (8):
- ACHE (acetylcholinesterase (Yt blood group)): pIC50 5.23; enzyme
- CHRM2 (cholinergic receptor muscarinic 2): pKi 7.602; gpcr
- CHRNA1 (cholinergic receptor nicotinic alpha 1 subunit): partial agonist; mechanism of action; ion channel
- CHRNB1 (cholinergic receptor nicotinic beta 1 subunit): partial agonist; mechanism of action; ion channel
- CHRND (cholinergic receptor nicotinic delta subunit): partial agonist; mechanism of action; ion channel
- CHRNE (cholinergic receptor nicotinic epsilon subunit): partial agonist; mechanism of action; ion channel
- CHRNG (cholinergic receptor nicotinic gamma subunit): partial agonist; mechanism of action; ion channel
- HRH3 (histamine receptor H3): pIC50 6.09; gpcr

Compound: decamethonium
